GO term: pancreatic D cell differentiation
Species: Macaca mulatta
Database: Gene Ontology annotations
Description: The process in which relatively unspecialized cells acquire specialized structural and functional features that characterize a pancreatic delta cell. A delta cell is a cell of the pancreas that produces somatostatin.
Identifier: GO:0003311
Synonyms: pancreatic delta cell differentiation
Parent terms: is a intestinal type D enteroendocrine cell differentiation; part of endocrine pancreas development
Aspect: biological process
Evidence codes: IEA electronic annotation

Genes annotated directly (1):
- RFX6 (regulatory factor X6): involved in, IEA
